GO term: protein-N-terminal glutamine amidohydrolase activity
Species: Danio rerio
Database: Gene Ontology annotations
Description: Catalysis of the reaction: N-terminal L-glutaminyl-[protein] + H2O = N-terminal L-glutamyl-[protein] + NH4+. This reaction is the deamidation of an N-terminal glutamine residue of a protein.
Identifier: GO:0070773
Synonyms: NtQ-amidase activity
Parent terms: is a hydrolase activity, acting on carbon-nitrogen (but not peptide) bonds, in linear amides; is a catalytic activity, acting on a protein
Aspect: molecular function
Evidence codes: IBA biological aspect of ancestor; IEA electronic annotation; ISS sequence or structural similarity

Genes annotated directly (1):
- ntaq1 (N-terminal glutamine amidase 1): enables, IEA; ISS; IBA
